HSP90B1 (heat shock protein 90 beta family member 1)
Homo sapiens, ChIP-Atlas target genes

Method: ChIP-seq peaks within 1 kb of the transcription start site, averaged over public experiments; at most 1,000 genes are listed

Genes ranked by mean peak score (349):
NUP214, SWI5, GOLGA2, XRCC5, TPR, ODR4, SPRTN, EXOC8, NUP153, EXOSC9, ZNG1E, ZNG1C, POLR2J3, CDK11A, ACAD9, RBM7, C11orf71, DHDDS, B3GALNT2, THAP7, ESCO1, HBS1L, SMIM14, SDHB, NUP133,
SDE2, TPT1, CCNT2, INTS7, DTL, RSRP1, ANAPC10, ABCE1, SAFB2, SAFB, ETFDH, C4orf46, UBE4A, RNF139, MTPN, LUZP6, RNASEH1, NFX1, CRB1, ABCF3, ILF3, PRMT2, TMED4, SMAD4, HNRNPA1,
CBX5, NR2C1, PPP2CA, ZCCHC4, MRPL54, KIFC1, ZNF576, IRGQ, ZNG1F, PAXBP1, WDFY2, TRMT61B, TRMT2A, RANBP1, GMNN, CMTR1, TSACC, CCT3, RAD21, CCDC86, POLR2J, KIFAP3, SLC3A2, EIF2S1, ATP6V1D,
ZNF655, NIPA2, COX18, ADI1, RPL5, SYS1, SKIC3, ARSK, NBPF1, USPL1, SF1, PCGF1, HMGB1, UBE2Q1, OARD1, NFYA, POU2F1, USP37, CNOT9, CEP63, ANAPC13, SCAF11, EIF4B, TSLIG3A, VPS26C,
TOR1AIP1, TDP2, ATG5, ACOT13, MIS18A, CHMP7, SNRNP70, ZMPSTE24, RAB14, OSER1, GSN, RAD51AP2, CDK11B, RGL1, PARP2, E2F6, UQCC4, ARPC5, RAD18, NOL7, NRDE2, NAPA, NAMPT, TOMM20, HPS5,
GTF2H1, TRIM37, PTTG1IP, VAMP3, PRKCSH, POLR3B, NPM1, H4C8, ODAD3, LUC7L2, FMC1-LUC7L2, FMC1, SAP30BP, RECQL5, POT1, PNPLA8, KNTC1, KHDRBS1, GGPS1, ARID4B, AOPEP, TRIAP1, SPATC1L, NIPSNAP3A, LRRC57,
HAUS2, RBM48, PPP1R12A, PEX1, MYL12A, DCAF8, SGO1, UQCC2, SLC35B3, SF3B1, NAT10, MRPS33, LMBR1, WDR4, UNK, MKNK1, COQ7, TOP1, TFAM, TARS1, CWC25, UTP15, TMEM14B, SERP1, RAB10,
EIF2A, CASC3, ANKRA2, ZBED8, RTL10, GNB1L, CYCS, MGAT1, MFSD8, ABHD18, THRAP3, CYRIB, BBS9, TRIM46, SRSF1, PPIL4, MRPL17, KRTCAP2, GRSF1, COA6, ZNF25, TMEM191C, TATDN3, NSL1, CNOT11,
CISD1, SKAP2, KDM3A, CACUL1, RIMOC1, C1orf74, BPHL, ZSCAN5A, USO1, ZC3H3, TMEM50A, SMC4, PPP1R11, IFT80, YIPF5, KCTD16, INO80C, TSEN2, IFNAR1, GSPT1, RNGTT, SUMF2, RSU1, EIF5A, CREM,
ASNSD1, ASDURF, SMARCA5, MRPS18C, KDM8, HELQ, CFAP206, SPAST, RNF32, NCAPG, CRKL, BARD1, RABIF, NTAQ1, U2AF2, FBXL12, TIGD4, ARFIP1, APC, TMEM116, FIP1L1, ERP29, POLD1, CDK4, AFTPH,
OXNAD1, DPH3, SPHK2, RPL18, SPRYD4, FBXO5, ZC3H13, PSMG1, FAM133B, ABCF2, SLC39A10, HEATR5B, GPATCH11, PABIR1, EFHC1, UCHL5, SMPD4, SETDB1, RO60, MZT2B, CUL3, BAZ1B, ZNF384, NDUFC1, NAA15,
MYPOP, RAB3GAP2, QTRT2, MIA3, EEPD1, CCDC191, WHR1, DXO, TRMO, TFB2M, SRSF11, RAPGEF6, PYM1, PPIL2, PINX1, MAD2L1, LRRC40, CNST, ZNF76, MSL2, PPP2R3B, DDX10, TRMT10A, FASTKD4, SAP18,
MTTP, CSNK1A1, NFXL1, FAM135A, CTNNBL1, CCNT1, STRADA, CCDC124, SKA1, PGRMC2, YTHDF2, DRC8, PEF1, RMND1, PICALM, DCPH1, SRRM2, ILRUN, SDCCAG8, PSMA2, MRPL32, CEP170, HSPA8, SMG7, GTF3C2,
ZNF219, HELB, PBLD, LYSMD3, IPO11, HNRNPH3, NDUFAF4, KLHL32, HACL1, BTD, MED18, GTPBP10, ZNF784, SH2D3C, FAM86B1, EEF1A1, MAP3K14, RAB18, STX4, TTI1, RPRD1B, TLR4, TLR3, VEGFA
